# Brugada syndrome 4

Organism: Rattus norvegicus
Source: Rat Genome Database disease ontology annotations
Evidence codes: ISO sequence orthology

A Brugada syndrome that has material basis in heterozygous mutation in the gene encoding the beta-2 subunit of the voltage-dependent L-type calcium channel (CACNB2) on chromosome 10p12.

Genes annotated directly (1):
- Cacnb2 (calcium voltage-gated channel auxiliary subunit beta 2): ISO from CTD; ISO from OMIM; ISO from ClinVar PMID:17576681

Identifier: DOID:0110221
Synonyms: BRGDA4; CACNB2-RELATED CONDITION
Parent terms: is a Brugada syndrome
